Organism: Rattus norvegicus
Source: Gene Ontology annotations
Aspect: molecular function
Evidence codes: ISO sequence orthology; ISS sequence or structural similarity; TAS traceable author statement

Genes annotated directly (3):
- Cdh17 (cadherin 17): enables, ISS; ISO
- Slc15a1 (solute carrier family 15 member 1): enables, ISO
- Slc15a3 (solute carrier family 15 member 3): enables, TAS PMID:11336635

GO term: proton-dependent oligopeptide secondary active transmembrane transporter activity
Enables the transfer of a oligopeptide from one side of a membrane to the other, up its concentration gradient. The transporter binds the solute and undergoes a series of conformational changes. Transport works equally well in either direction and is driven by proton movement.
Identifier: GO:0005427
Synonyms: proton-dependent oligopeptide transporter activity
Parent terms: is a secondary active transmembrane transporter activity
